NADH binding
Saccharomyces cerevisiae S288C, Gene Ontology annotations

Binding to the reduced form, NADH, of nicotinamide adenine dinucleotide, a coenzyme involved in many redox and biosynthetic reactions.

Identifier: GO:0070404
Synonyms: NAD (reduced) binding; reduced NAD binding; reduced nicotinamide adenine dinucleotide binding
Parent terms: is a anion binding; is a NAD binding
Aspect: molecular function
Evidence codes: EXP inferred from experiment

Complexes and other annotated entities (1):
- Snf1 protein kinase complex variant SIP2: enables, EXP PMID:22019086
